# resolvin D biosynthesis

Organism: Homo sapiens
Source: HumanCyc, ConsensusPathDB

Genes (2):
- ALOX15 (arachidonate 15-lipoxygenase)
- ALOX5 (arachidonate 5-lipoxygenase)
